Transcription factor: Trim24 (tripartite motif-containing 24)
Species: Mus musculus
Database: TFLink, small-scale evidence

Targets (1):
- Stat1 (signal transducer and activator of transcription 1): inferred by curator [TRRUST]; PMID 29087512, 21768647
